ZNF468 (zinc finger protein 468)
Homo sapiens, ChEA3 tissue library, adipose

Content: genes co-expressed with the factor in samples of this tissue

Co-expressed genes (299):
CTD-2331H12.8, MTERF1, PALB2, EAF1, HSPA14, KLHL42, ZNF614, RNF2, EIF2AK3, SLC30A5, PRPF18, ZRANB1, MFAP3, MGAT2, ZNF816, METTL15, C3orf38, NOL10, MED6, PRIM2, ZNF702P, ZNF256, ARK2N, PARG, ACBD3,
DUSP19, RXYLT1, LRRC37A15P, CSNK1G1, TMF1, FSIP1, STAM, NARS2, ZNF649, AASDHPPT, ORC3, NSUN3, THUMPD3, WRN, ZFP90, RP11-27I1.4, CENPN, THAP9, ZNF57, CDYL2, TANGO6, IMPA1, RP11-15H20.8, SNAPC1, ZNF699,
ZKSCAN7, LCORL, HDX, TMED7-TICAM2, EXO5, AC093724.2, IFT70A, BMS1, DNAH14, ALG10, DHX29, RP11-467J12.4, RIOX1, SENP8, FUT4, ZBTB35, RPL7L1, MOB1A, RCN1, GOLM2, LINC03124, KIF27, VMA12, PEX5L, MTRF1L,
RP11-1415C14.4, RP11-611O2.3, RP11-111F5.5, PARGP1, KPNA6, HAUS2, ZNF701, SPTY2D1, STX6, ZNF525, SORD2P, ZNF718, UCHL3, SYNJ2BP-COX16, RPL23AP53, SVIL2P, OBI1, ARMH4, ZNF267, CDC42EP3, FAM91A1, SLC25A51, CSNK2A1, H2BP2, ZDHHC20,
MRPS31P4, RP11-453E17.3, RP11-43F13.1, SNX18P26, ADAM21, ELOA, PTCHD3P1, PPP4R2, CCDC181, GUSBP2, RIC1, ZNF543, TSTD3P, RP11-458D21.5, NUP37, WASHC2EP, ZNF729, RP11-505K9.4, MRPS31, RP11-1280N14.3, UBXN8, WARS2, NOP14, ST3GAL1P1, TIMM23B,
IQCH, NPM1P26, OVCA2, CCPG1, HMGB1P35, RPSAP41, ZNF790, H3-7, AKAP17BP, CHRNA5, ZNF79, AC023908.1, BMS1P4, AC092835.2, CTNNA2, OR2C3, ZNF550, SRP54-AS1, EMG1, KDM8, RP11-145E5.5, ZC3H10, ADO, ANKRD18EP, CSNK1A1,
MED27, NDUFV2P1, PPP1R2, BEND3P3, GALNT7, MOCS3, IFT70B, TMEM231, PDPK2P, ATE1OSP, YTHDF3, RSU1P3, GPR61, ZNF410, TMEM191C, RP11-113D6.10, H3P4, SCAMP1, ZNF174, SMURF2P1, MIPEP, TMEM260, ATG101, WASHC2A, ZNF883,
TUNAR, FBXL22, RTL1, PSPC1, PKD2L2, SUGT1P3, LINC00674, RPL23AP64, HOXA9, TPTE2P5, BMS1P22, CHSY3, RNF32, DUXAP9, GJA9, ERCC8, ZNRF2P2, FAM86C1P, ADSL, MISFA, GNRHR, ZNF629, RP11-307N16.6, TAOK1, RP11-506B6.7,
CERS6, RP11-55J15.2, RBM4B, ORAI3, RP11-74C1.2, LRRC37A6P, LRIF1, CTD-2547E10.6, RP11-12A20.4, AC007389.1, DLGAP2, FAM187A, MKRN3, GPR158, RP11-50E11.2, EIF2S3, SPECC1L-ADORA2A, KCNJ13, CCDC192, ATP10D, SMIM8, CCDC150P1, RP11-65B7.2, AC092798.2, H1-12P,
RRN3P2, CSPG4P11, CASP8AP2, BMS1P2, TIRAP, STRIP1, IQUB, SYT16, NBDY, EDRF1, AMZ1, OR7E12P, FAM216A, WASHC2FP, DDN, HAPSTR1, HNRNPCP2, RP11-848P1.9, RP11-96L14.7, ZNF773, SORD, FGF14, ALX3, RP11-100G15.12, RP4-614O4.11,
SLC25A1P5, AC004381.8, RP11-264F23.1, AC130709.1, KCNC2, RPL23AP18, ANKRD18CP, PTPRK, CSPG4P10, RP3-454G6.2, AC093642.5, RP11-23J9.7, RCL1, FAM86FP, FAM86HP, MIPEPP3, TMEM238L, DUXAP8, ZNF17, RP11-464D20.2, RPL13AP6, PDE4DIPP4, RP11-815J4.6, SUGT1, KRT18P7,
RNY4P13, LCT, AC005779.2, RP11-343C2.9, CH17-478G19.2, LDHAL6B, STPG4, CSPG4P5, HMGB1P21, CDX1, DMBT1, LRRC7, NR2E3, XX-FW81066F1.2, CDH9, SPTLC1P1, TDH, RAET1G, ZNF286A, DAB1, RP11-697N18.3, TNFRSF10A, RP11-206L10.8, BBOF1
